Gene list: PMC2705999__F3
Species: Homo sapiens
Database: Harmonizome dataset PFOCR Pathway Figure Associations 2024
Description: Castration-Adapted Prostate Cancer: Targeting Androgen Metabolic Pathways in Recurrent Disease (Pathway Figure Optical Character Recognition, )
Study: PMC2705999
Link: https://pfocr.wikipathways.org/figures/PMC2705999__F3.html
Set type: pathway
Association: protein-pathway associations extracted from figures in published literature
Measurement: association by literature curation

Genes (8):
AKR1C1, AKR1C3, CYP11A1, CYP17A1, CYP7B1, STS, UGT2B15, UGT2B17
